Organism: Homo sapiens
Source: Harmonizome dataset CORUM Protein Complexes
Set type: protein complex
Association: protein-protein complex associations from curated complexes
Measurement: association by literature curation

Genes (8):
- CCT2 (chaperonin containing TCP1 subunit 2)
- CCT3 (chaperonin containing TCP1 subunit 3)
- CCT4 (chaperonin containing TCP1 subunit 4)
- CCT5 (chaperonin containing TCP1 subunit 5)
- CCT6A (chaperonin containing TCP1 subunit 6A)
- CCT7 (chaperonin containing TCP1 subunit 7)
- CCT8 (chaperonin containing TCP1 subunit 8)
- TCP1 (t-complex 1)

Set: CCT micro-complex
Link: http://mips.helmholtz-muenchen.de/genre/proj/corum/complexdetails.html?id=51
